BLOOD METABOLITE LEVELS
Homo sapiens, Enrichr library GWAS Catalog 2025

Set type: genes mapped to variants associated with a trait
Resource: https://www.ebi.ac.uk/gwas

Genes (33):
RPL8, FOXH1, FBXO41, SLC22A16, COMMD5, RPF2, CDK19, EGR4, LRRC14, TRIM58, ZNF34, AMD1, DOLPP1, CRAT, PPP1R16A, TBC1D13, STAMBP, VPS28, KYAT1, SH3GLB2, TPRKB, OR2W3, GMPS, EXOC2, ATOH8,
KIFC2, DDO, PTPA, ENDOG, SMYD3, ZFTRAF1, OR11L1, ALMS1
